Relations of Homo sapiens ZSCAN16-AS1 in curated interaction databases, through Pathway Commons

ZSCAN16-AS1 interacts with DDX39A (BioGRID) [PMID 32393512].